Organism: Homo sapiens
Source: Harmonizome dataset HMDB Metabolites of Enzymes
Set type: metabolite
Association: protein-metabolite associations by manual literature curation
Measurement: association by literature curation

Genes (34):
- APOA1 (apolipoprotein A1)
- APOA4 (apolipoprotein A4)
- APOA5 (apolipoprotein A5)
- APOB (apolipoprotein B)
- APOC3 (apolipoprotein C3)
- APOE (apolipoprotein E)
- CD36 (CD36 molecule (CD36 blood group))
- CEL (carboxyl ester lipase)
- CES1 (carboxylesterase 1)
- CETP (cholesteryl ester transfer protein)
- CPT1A (carnitine palmitoyltransferase 1A)
- CPT1B (carnitine palmitoyltransferase 1B)
- CPT2 (carnitine palmitoyltransferase 2)
- DGAT1 (diacylglycerol O-acyltransferase 1)
- DGAT2 (diacylglycerol O-acyltransferase 2)
- LIPA (lipase A, lysosomal acid type)
- LIPC (lipase C, hepatic type)
- LIPE (lipase E, hormone sensitive type)
- LIPF (lipase F, gastric type)
- LIPG (lipase G, endothelial type)
- LPL (lipoprotein lipase)
- MGLL (monoglyceride lipase)
- MOGAT1 (monoacylglycerol O-acyltransferase 1)
- MOGAT2 (monoacylglycerol O-acyltransferase 2)
- MOGAT3 (monoacylglycerol O-acyltransferase 3)
- MTTP (microsomal triglyceride transfer protein)
- P4HB (prolyl 4-hydroxylase subunit beta)
- PLB1 (phospholipase B1)
- PNLIP (pancreatic lipase)
- PNLIPRP1 (pancreatic lipase related protein 1)
- PNLIPRP2 (pancreatic lipase related protein 2 (gene/pseudogene))
- PNPLA3 (patatin like domain 3, 1-acylglycerol-3-phosphate O-acyltransferase)
- PNPLA4 (patatin like domain 4, phospholipase and triacylglycerol lipase)
- SLC27A1 (solute carrier family 27 member 1)

Set: TG(18:3(9Z,12Z,15Z)/24:0/22:5(7Z,10Z,13Z,16Z,19Z))
Link: http://www.hmdb.ca/metabolites/HMDB55194
